Cerorhinca monocerata: curated Gene Ontology annotations
Source: UniProt-GOA
Evidence codes: ISS sequence or structural similarity

removal of superoxide radicals (biological process, GO:0019430)
- MB (Myoglobin): involved in, ISS

sarcoplasm (cellular component, GO:0016528)
- MB: located in, ISS

nitrite reductase activity (molecular function, GO:0098809)
- MB: enables, ISS

oxygen carrier activity (molecular function, GO:0005344)
- MB: enables, ISS

peroxidase activity (molecular function, GO:0004601)
- MB: enables, ISS
